POLR1A
Homo sapiens, Enrichr library BioPlex 2017

Set type: proteins that physically interact with the named protein or belong to its complex
Resource: http://bioplex.hms.harvard.edu/

Genes (13):
ASB7 CDH5 GPN3 LGALS13 LOC554223 PIH1D1 POLR1C POLR1F POLR2E SKAP1 SNX21 TENT5A UXT
